Relations of Homo sapiens CA5A in curated interaction databases, through Pathway Commons

CA5A interacts with LMNA (BioGRID) [PMID 26490262]; PITRM1 (BioGRID) [PMID 33961781]; PMPCA (IntAct/BioGRID) [PMID 28514442]; RNF123 (BioGRID) [PMID 29676528]; SIRT3 (IntAct/BioGRID) [PMID 28514442]; TGOLN2 (BioGRID) [PMID 35696571]; TUBB3 (BioGRID) [PMID 26490262].